# 5'-adenylyl sulfate transmembrane transport

Organism: Gallus gallus
Source: Gene Ontology annotations
Aspect: biological process
Evidence codes: IEA electronic annotation

The process in which 5'-adenylyl sulfate is transported across a membrane.

Genes annotated directly (2):
- SLC35B2 (solute carrier family 35 member B2): involved in, IEA
- SLC35B3 (solute carrier family 35 member B3): involved in, IEA

Identifier: GO:1902558
Synonyms: adenosine 5'-phosphosulfate transmembrane transport
Parent terms: is a purine ribonucleotide transport; is a adenine nucleotide transport; is a sulfur compound transport; is a purine-containing compound transmembrane transport; is a nucleotide transmembrane transport
